# Reticular nucleus of the thalamus

Organism: Mus musculus (genes given as human orthologs)
Source: Harmonizome dataset Allen Brain Atlas Adult Mouse Brain Tissue Gene Expression Profiles
Set type: tissue
Association: gene-tissue associations by differential expression of gene across tissues
Measurement: gene expression by in situ hybridization

High expression (419):
BMPER, GPX1, PHETA2, MEGF11, OR6A2, ACSL3, LANCL3, SERPINA7, SDF2L1, GRM3, CSRP1, SLC45A1, C11orf87, KCNS3, REPS2, TSPAN2, OR1J1, CTRC, SLC23A1, SCIN, GLRX2, TPGS2, SIK3, FIGN, PSTPIP2,
LRRC38, RAB31, STARD9, CASP16P, PEAK1, NR2F1, OMD, CCDC175, CYP11A1, ADCY10, OLIG1, COCH, GALNT6, PHLPP1, KHDC4, WDR5, PPP1R14A, SLC16A8, RAMP3, LEMD2, LAMP2, ERGIC2, IAH1, ZNF385A, C3orf18,
MYADML2, UBASH3B, GOLGA7, PGM5, FKBP10, ARHGAP23, VWC2, CLIC4, SECISBP2L, RASGRP4, VEGFC, FREY1, TEX56P, TRIM65, LEF1, BRI3BP, FHDC1, MEIOB, FRMD8, SAMD5, KLHDC8A, DESI1, HTRA4, SURF6, ZFP91,
ASPA, ERO1B, CBX4, COX7A2, SEMA6A, PNLIPRP2, SLC44A1, SOX10, SESN2, EPO, CRYBB3, SAP30BP, PCDHA1, H1-6, FAM163A, CRYAB, PDHB, OPALIN, SOCS6, ESRRG, FRAT2, MOBP, PPARD, SLC39A13, KCNIP1,
FGD5, IKZF2, DBNDD2, TAGAP, GBE1, RRS1, ANKMY1, TOP1, GJC1, DYNC1H1, OR7C2, TDRD3, GAMT, TAF7L, C19orf38, VEGFA, ISL1, PIN4, NCEH1, STRAP, OAS2, IGFALS, IL7, TPRG1, TTLL7,
CADM4, BPGM, CEL, FRYL, LAMA5, EVA1B, CEND1, TFEB, ADARB2, PPARGC1A, MYO1D, CHLSN, RRP9, SOCS5, EXTL3, SMAD7, TRDMT1, CAPN5, LRRD1, ENPP6, PDHX, TRIM42, TRMT10C, TTYH2, SGK1,
UTP14C, SLC39A8, GZMA, ATP8B2, ABHD12B, HAS1, SEMA4D, TMEM25, GPR15, BCL2, MEFV, STAMBP, SPAG9, SACK1G, FAM91A1, ZNF189, TJP1, INHBB, SPARCL1, CDC6, OR52B4, EIF2A, SIX3, ANKRD22, IGF1R,
UNC5B, HENMT1, APC, MSANTD4, SLC2A13, LRRC59, RTKN, AFAP1, WDR44, PLCH1, SCFD2, TAB3, CTPS1, H2AJ, NLRP12, TBC1D22A, WNT5A, ARB2A, NDUFB7, SLCO5A1, VANGL1, CCP110, GSN, LOC101929327, SLC30A8,
IFNG, RAD51D, CD82, ITGAE, ARHGAP24, DDAH1, ZFAT, SGK2, MCAT, CREB5, GNA12, THEMIS, C14orf93, IL17RE, UCN3, CDC42EP2, MIEF2, USP44, CD9, EIF2B3, EFCC1, RMI1, MAP7, P2RX1, ZNF644,
CFAP96, POLB, LHFPL6, NTAQ1, RORB, ATP5F1D, LMTK1, PDE7B, PRKD1, ARL5C, NEK1, CCDC126, CCDC125, PPP4R4, WFDC9, CRYBG1, IKZF5, PLEKHG1, WIPI1, TP63, TXN2, CACNB2, UBE2G1, SCUBE2, GBP4,
CLASP2, LTV1, TAS2R4, HERPUD1, ARIH2, TPRG1L, PLEKHH1, ALG8, ACACB, MAGEB5, NAA30, GRK1, TNNT1, RGS6, MAP2K6, PANK1, FAM20C, ZNF641, WDR54, CENPC, RERG, CORIN, F2R, TLN2, RAB4A,
CD14, PCDH10, OR5A1, VPS37A, MEDAG, ZNF507, PMM1, SST, TRIM59, TM7SF3, ADRA1D, LSMEM1, LZIC, TBXT, CLU, STXBP3, RHOU, MTUS2, HEPH, SNIP1, FRMPD1, NAGLU, FAR2, PINX1, MRPS9,
CXorf65, WRN, CTNNB1, ODAPH, ATP2A2, TEP1, ID4, KCNJ13, STK24, BIRC7, MRI1, SHISAL1, TAMM41, CKAP5, SLC35E2B, NPAS3, KDM3B, FAM151B, CNDP2, CFAP126, MTRR, SEL1L3, ANTXRL, AKAP1, EML3,
ZCCHC24, NFASC, AZI2, TGFBR3, METTL21C, SLC35F1, GRSF1, ZNF804A, TMEM106B, HOXC9, ZNF623, INPP5A, TAF6L, JAM3, INPP4B, GPR82, GALNT5, DYDC1, COA8, SUPV3L1, ATP2C1, RAB37, NDRG1, ICE2, ADAMTS19,
RAPH1, SCLY, ADCY1, MS4A2, CCDC134, CFD, GRAMD2B, MMACHC, RNF144B, PRKCD, DOK7, OR1N2, RRAD, OLIG2, NKAIN1, MANBA, APLN, STRA6, CKAP4, SLC12A2, VIPR2, RCBTB1, SERINC5, MYO5A, TPMT,
EEPD1, ARHGEF40, TRPV4, ZSWIM1, TMEM232, UBE4B, C3orf70, WFDC2, SIRT2, CERS2, ARCN1, GSS, ADAMTS4, EZR, NAPSA, PHACTR4, ZBTB38, SHC3, CLTC, HYCC2, HIRA, DCUN1D3, CCDC27, ST8SIA1, PVALB,
ACBD7, WRAP73, ATG4A, OR51I1, ACAA2, CABLES2, HSP90AB1, GART, PIGM, TCP11X2, SNTG2, INSYN1, OSBPL9, NUPR2, RASSF3, SH3D19, PLP1, RBFOX1, DLST

Low expression (327):
TMEM117, HUNK, ZBTB24, SFRP4, DMBX1, CYP7A1, SLC25A29, PDCD1LG2, PCDHGA2, PJVK, CPSF4L, ANKRD1, TRIB1, SLC6A14, RNF40, GTF2A2, RNF144A, SLC25A43, LGSN, SLC8B1, ATG7, ART5, CETN3, IGSF21, SLC22A2,
DEGS2, SLC22A12, PCDHB5, KDM2B, SHQ1, PRNP, FREM2, ROS1, SHCBP1L, ACTL7B, LYZL4, BPIFA2, SLC13A2, TLX2, DUOXA2, PDIK1L, C11orf86, OTX1, MAT1A, RHCG, SYN3, ABT1, SLC39A11, RNPS1, CASP14,
HSPA14, MPL, ERAS, DOC2A, GARIN5A, EMG1, IGSF1, BRICD5, P3H1, SLC5A1, MAP9, CHTF18, PTRH2, KLHL25, NUDCD2, SLC9A9, CRIPTO, ASCL2, NAA15, HOXB6, GCK, HACD1, ZNF518A, C2orf42, BARX2,
RFC4, ALDH1L2, NPNT, ALKBH3, METTL18, ASB5, KLK3, OR52D1, ADAM33, CXCR2, SERPINF2, GBA1, GRM2, DET1, INHBE, MMP3, GEMIN4, RAB29, TNNI3, HDAC10, TRMT11, ZFP64, RTN4IP1, DPP4, C16orf96,
FASTKD5, IGF1, FUT4, YTHDF2, MTO1, PPM1G, ERP29, CPA1, VSIG1, PYGL, TNFRSF11B, PHF6, SUSD4, SPSB2, TAS2R41, LYSET, SCP2, NDUFAF2, PTPRU, ZNF446, CHAF1B, LAD1, SF3A3, NUFIP1, MRGPRX2,
ARMCX5, CSPP1, GABRG2, STMND1, GCNT2, AVPR1A, PLA1A, TNNI3K, PLA2G4A, EPS8L3, PSMB4, TESPA1, NEU2, CCDC83, LYPLAL1, C1S, GFPT2, ATP2C2, CD300LF, FOLR2, PXYLP1, EID2B, CNTNAP4, RAG2, CST7,
FUNDC1, BCL10, THAP1, MAP2K1, FSCN3, LMAN2L, SPX, CCDC71L, DPAGT1, PRSS12, KPLCE, MAP4K1, ARMCX3, SLC38A12, HEMGN, DCP1B, GC, WWP2, CLN3, TRAPPC3L, RWDD2B, KHDRBS2, INSL5, TACR2, ORAI1,
CHD1, GIPC2, CLEC4A, SLC67A2, PLAC8, CHMP6, BCKDK, E2F3, ARHGDIG, ZNF711, ADAM7, LYSMD3, E4F1, SCN9A, CLINT1, KLHL31, FANCA, SLC25A24, PTGR1, NTRK3, ARMC8, SRSF11, KDELR2, KDM4C, BCL6,
ACKR1, COG4, TRPV6, RPS2, CSNK1G2, REM1, EPPIN-WFDC6, TTK, F2RL2, CIBAR1, GLCE, RCOR2, ADAMTS18, TSLIG2, SLC38A7, NR3C2, AADAC, CLEC1A, FAM78B, SH2D1B, RBM4B, EDEM1, PPM1D, P2RY10, SLC9B1,
SPECC1L, ZNF778, D2HGDH, CDK2AP1, WFIKKN1, PSMF1, LYST, CDKN1A, XTBD1, DOP1B, ZNF583, TRAM2, HAPSTR1, CCSER1, RHBG, LDOC1, KRT36, WBP2NL, CSN2, SLA, FOXA1, DMTF1, UBALD1, SLC30A1, CNN1,
PPID, RXFP1, P2RY14, KLRG1, TRAF7, ADAT2, MS4A6A, PAX9, NAPRT, PGGHG, HCK, EXD1, RNF212, GRXCR2, RHBDF1, PTCRA, DENND3, TCEA3, CFAP418, NBEA, ZNF263, COX16, HIPK3, PAICS, CHD1L,
PLXNA3, C9orf40, DNASE1L1, B3GALT4, AFDN, KLHL34, EMILIN2, SLC2A4, GBP7, NWD2, GSPT2, AKR1D1, FDFT1, CIMIP2B, ZBTB11, MAP2K2, COG5, HDAC2, CASP8AP2, NPDC1, RDH16, MID1, IFIT1, CYP39A1, ZDHHC16,
JPT1, TSHB, RNF19B, TOP2B, CLDN4, CAMSAP1, PJA1, CCNE2, ACKR4, APOA5, NPTX1, KLRB1, RPS10, PPP3R2, DAO, RAD51AP1, ZSWIM8, SLC26A5, SPRR1A, SUSD2, RPS12, LZTFL1, ELF2, UTP3, SLC61A1,
FOXB1, APOC2
